Organism: Homo sapiens
Source: miEAA, NPInter mature

microRNAs (33):
- hsa-miR-103a-2-5p
- hsa-miR-106a-3p
- hsa-miR-106b-3p
- hsa-miR-1183
- hsa-miR-125a-3p
- hsa-miR-125b-1-3p
- hsa-miR-15b-5p
- hsa-miR-16-1-3p
- hsa-miR-1910-5p
- hsa-miR-195-3p
- hsa-miR-1976
- hsa-miR-20b-3p
- hsa-miR-2115-3p
- hsa-miR-214-3p
- hsa-miR-28-3p
- hsa-miR-371a-3p
- hsa-miR-378a-5p
- hsa-miR-424-5p
- hsa-miR-4319
- hsa-miR-4458
- hsa-miR-4500
- hsa-miR-497-3p
- hsa-miR-502-3p
- hsa-miR-503-3p
- hsa-miR-518a-3p
- hsa-miR-519d-3p
- hsa-miR-526b-3p
- hsa-miR-527
- hsa-miR-544b
- hsa-miR-613
- hsa-miR-657
- hsa-miR-93-3p
- hsa-miR-98-5p

microRNA set: FAM118A
